Organism: Escherichia coli K-12
Source: Gene Ontology annotations
Aspect: molecular function
Evidence codes: IDA direct assay; IEA electronic annotation

Genes annotated directly (2):
- nudC (RNA decapping hydrolase): enables, IDA PMID:25533955; IDA PMID:27428510; IDA PMID:27561816; IEA
- rppH (RNA pyrophosphohydrolase): enables, IDA PMID:31101919

GO term: RNA NAD-cap (NMN-forming) hydrolase activity
Catalysis of the reaction: a 5'-end NAD+-phospho-ribonucleoside in mRNA + H2O = a 5'-end phospho-adenosine-phospho-ribonucleoside in mRNA + beta-nicotinamide D-ribonucleotide + 2 H+.
Identifier: GO:0110153
Parent terms: is a pyrophosphatase activity; is a catalytic activity, acting on RNA
